Set domain_containing protein 4-defined quiescent breast cancer stem cells, Breast
Mus musculus, singleCellBase

Papers: SET Domain-Containing Protein 4 Epigenetically Controls Breast Cancer Stem Cell Quiescence
Tissue: Breast

Markers, PMID 31308046 (3):
- Angptl4 (angiopoietin-like 4)
- Ca9 (carbonic anhydrase 9)
- Setd4 (SET domain containing 4)
